# bile acid:sodium symporter activity

Organism: Macaca mulatta
Source: Gene Ontology annotations
Aspect: molecular function
Evidence codes: IBA biological aspect of ancestor

Enables the transfer of a solute or solutes from one side of a membrane to the other according to the reaction: bile acid(out) + Na+(out) = bile acid(in) + Na+(in).

Genes annotated directly: enables, IBA (5):
- SLC10A1 (solute carrier family 10 member 1)
- SLC10A2 (solute carrier family 10 member 2)
- SLC10A4 (solute carrier family 10 member 4)
- SLC10A5 (solute carrier family 10 member 5)
- SLC10A6 (solute carrier family 10 member 6)

Identifier: GO:0008508
Synonyms: sodium/bile acid symporter activity
Parent terms: is a organic acid:sodium symporter activity; is a bile acid transmembrane transporter activity; is a secondary active monocarboxylate transmembrane transporter activity
